Organism: Homo sapiens
Source: DSigDB
Evidence: kinase inhibitor profiling, MRC panel

Targets (2):
- MAPK10 (mitogen-activated protein kinase 10): 14.0% of control activity at 0.10uM; 13.0% of control activity at 1.00uM
- MAPK8 (mitogen-activated protein kinase 8): 13.0% of control activity at 0.10uM; 6.0% of control activity at 1.00uM

Compound: JNKIN8
